triosephosphate isomerase deficiency
Homo sapiens, Alliance of Genome Resources disease annotations

A glucose metabolism disorder that is characterized by chronic haemolytic anaemia, cardiomyopathy, susceptibility to infections and severe neurological dysfunction, and has material basis in the triosephosphate isomerase enzyme (TPI1) gene inherited as an autosomal recessive trait.

Identifier: DOID:0050884
Synonyms: TPID; triose phosphate-isomerase deficiency
Parent terms: is a congenital nonspherocytic hemolytic anemia; is a glucose metabolism disease
Evidence codes: IAGP association of genotype and phenotype; IEA electronic annotation

Associated genes (1):
- TPI1 (triosephosphate isomerase 1): implicated via orthology, IEA based on TPI1 (Sce), Tpi (Dme), Tpi1 (Mmu) | implicated, IAGP
